touch resistant tail WBPhenotype:0000316
Caenorhabditis elegans, WormEnrichr library Phenotypes WormBase 2018

Set type: genes associated with a phenotype

Genes (9):
- shw-3 (BTB domain-containing protein)
- deg-1 (Degenerin deg-1)
- R186.13 (ncRNA)
- egl-5 (Homeobox protein egl-5)
- mec-4 (Degenerin mec-4)
- egl-47 (putative G-protein coupled receptor egl-47)
- mps-1 (MiRP K channel accessory Subunit)
- deg-3 (Acetylcholine receptor subunit alpha-type deg-3)
- lin-32 (Protein lin-32)
